Organism: Mus musculus
Source: miEAA, GO Annotations indirect mature

microRNAs (25):
- mmu-miR-1195
- mmu-miR-665-3p
- mmu-miR-690
- mmu-miR-124-3p
- mmu-miR-759
- mmu-miR-363-5p
- mmu-miR-546
- mmu-miR-1199-5p
- mmu-miR-709
- mmu-miR-3082-5p
- mmu-miR-139-5p
- mmu-miR-10b-5p
- mmu-miR-339-5p
- mmu-miR-876-5p
- mmu-miR-298-5p
- mmu-miR-3089-5p
- mmu-miR-706
- mmu-miR-804
- mmu-miR-467f
- mmu-miR-126a-5p
- mmu-miR-669m-3p
- mmu-miR-10a-5p
- mmu-miR-7b-5p
- mmu-miR-1946b
- mmu-miR-1946a

microRNA set: intraciliary transport involved in cilium assembly (GO:0035735)
